# regulation of angiogenesis (GO:0045765)

Organism: Mus musculus
Source: miEAA, GO Annotations indirect mature

microRNAs (79):
mmu-miR-351-5p, mmu-miR-125b-5p, mmu-miR-301b-3p, mmu-miR-324-5p, mmu-miR-1970, mmu-miR-9-5p, mmu-miR-541-5p, mmu-miR-103-3p, mmu-miR-125b-2-3p, mmu-miR-467g, mmu-miR-137-3p, mmu-miR-466i-3p, mmu-miR-222-3p, mmu-miR-223-3p, mmu-miR-3470b, mmu-miR-344f-5p, mmu-miR-1942, mmu-miR-224-5p, mmu-miR-188-5p, mmu-miR-374b-5p, mmu-miR-1a-3p, mmu-miR-669f-3p, mmu-miR-93-5p, mmu-miR-21a-5p, mmu-miR-1903,
mmu-miR-106b-5p, mmu-miR-326-3p, mmu-miR-761, mmu-miR-466d-3p, mmu-miR-30e-5p, mmu-miR-149-5p, mmu-miR-743a-3p, mmu-miR-125a-5p, mmu-miR-5101, mmu-miR-24-3p, mmu-miR-128-3p, mmu-miR-106a-5p, mmu-miR-1943-5p, mmu-miR-15a-5p, mmu-miR-297b-3p, mmu-miR-670-5p, mmu-miR-3065-5p, mmu-miR-320-3p, mmu-miR-362-5p, mmu-miR-152-3p, mmu-miR-466e-3p, mmu-miR-1960, mmu-miR-599, mmu-miR-148a-3p, mmu-miR-377-3p,
mmu-miR-20a-5p, mmu-miR-669m-3p, mmu-miR-124-3p, mmu-miR-17-5p, mmu-miR-497a-5p, mmu-miR-743b-3p, mmu-miR-206-3p, mmu-miR-133a-3p, mmu-miR-1894-3p, mmu-miR-875-3p, mmu-miR-30c-5p, mmu-miR-340-5p, mmu-miR-362-3p, mmu-miR-30a-5p, mmu-miR-148b-3p, mmu-miR-34b-5p, mmu-miR-155-5p, mmu-miR-384-5p, mmu-miR-30d-5p, mmu-miR-30b-5p, mmu-miR-758-3p, mmu-miR-214-3p, mmu-miR-1188-5p, mmu-miR-329-3p, mmu-miR-207,
mmu-miR-20b-5p, mmu-miR-26a-5p, mmu-miR-466a-3p, mmu-miR-342-3p
